ZNF461 (zinc finger protein 461)
Homo sapiens, ChEA3 tissue library, ovary

Content: genes co-expressed with the factor in samples of this tissue

Co-expressed genes (300):
SLC6A7, CCR8, PAX7, OR2P1P, RP11-326I11.1, OR2A15P, EBF1, C1QTNF8, RP11-407P15.2, CD8A, TGM6, RP11-380I10.3, DYNLL1P2, RP11-144C15.2, TRUB2, AIM2, TMED1, CYCSP23, IGHVII-62-1, LCE2D, SLED1, OR7E47P, RP11-398A8.1, RFTN2, CTD-2545M3.6,
TTC39B, RP4-551E13.2, MYH6, RP11-157L3.11, ZDHHC16, RP11-599B13.9, OR1X1P, HNRNPA1P10, TRIM11, IGHV4OR15-8, AC007908.1, EFCC1, SLC6A21P, RPL7L1P7, CYCSP26, NPAP1P4, ABHD17AP3, H3C4, CDH20, MTND5P12, NIPSNAP3B, IGHV3OR16-8, RP3-358H7.1, FCRL3, ZNF420,
MCPH1, ACTG1P20, RP11-812E19.9, FAM153CP, ZNF260, IGLV3-13, TNS1, OR3A3, XXBAC-BPGBPG34I8.1, ZNF529, OTOS, MUC22, ZNF571, AKR1B15, RD3, LRRTM2, GPALPP1, GUSBP1, ZNF578, YAF2, CLNS1AP1, ERVW-2, CFAP221, AC073065.3, AC006499.6,
ZNF829, KB-1582A10.1, TMEM145, FAAP24, RP1-139D8.6, RP11-579O24.1, ZNF566, CD19, ANAPC16, AANAT, ZNF708, AKIP1, RP11-628J14.1, PCDHGA3, THAP9, ACTL11P, NMNAT1, KCNE4, PDE11A, GTF2E2, WHRN, MTATP6P4, RAB6C, RP11-346I3.2, AOPEP,
ZNF573, LZTFL1, INPP5B, TDH, RP11-2I17.1, TRBV5-4, RLIG1, ZNF667, IGLV10-54, SAG, LRFN1, IQUB, RGSL1, RP11-1003J3.1, TCEANC2, CFAP65, ICE2, ZNF546, RP5-994D16.11, RP11-210K20.6, HOOK3, AC005307.3, ZNF563, RP11-497J7.4, ZNF208,
CEPT1, SPATA4, LY9, HTR5BP, NOX5, OR7E35P, MIPEPP1, RP11-561O4.1, CENPL, POGLUT1, ASB4, RP11-440D17.2, RP11-216N21.1, RP11-484L7.2, HNRNPKP1, ADAM20P3, ASS1P5, C3orf62, SLC33A1, CTD-2593A12.3, CCKAR, RP11-391J13.1, THAP12P4, RP11-187E13.3, MAGEE2,
MTHFD2P7, RP11-420O16.2, ZNF548, KCNJ6, ACTG1P23, RP11-560B16.5, RP11-487I5.4, OR7E26P, HMGB1P17, SEPTIN14, TRGV1, IGHV3-75, WDR93, RP11-485B17.10, OR4A7P, H3P38, MLECP1, LLNLR-285B5.1, EI24P3, NSUN3, RPSAP68, SSR1P2, MBL3P, OR4A43P, GALP,
MAGEB10, RP11-758H6.1, RP6-127F18.2, RP11-504E21.1, NECAP1P2, TCEAL5, MAPRE1P1, GON7, CNPY1, RP11-323K10.1, RP11-400G3.3, RP11-153I24.5, AP001425.14, SYPL1, HNRNPLP1, AC005086.2, ZNF66, CTD-2299E8.1, SETP1, OR56A7P, CTD-2315A10.2, DHRS7C, SAP18P3, AL590763.5, RP11-1167A19.6,
PEBP4, BRD9P1, RP11-381O7.3, RP11-629F19.1, RP11-25J3.2, RP11-465I4.3, API5P1, CARF, AC074141.3, OR4D5, RP11-775J23.2, RCBTB2P1, RP11-193H5.8, TRAV10, ERICH1, RP11-608O8.2, MISFA, OMA1, SGK3, CTC-490E21.13, MS4A1, HMGB3P11, SIGLECL1, FAM149B1P1, CSTPP1,
ZNF846, DDX11L8, RP11-430G17.1, AC005040.3, RP11-397J20.1, FOXN1, ZNF626, RPL18AP2, TAS2R31, RP11-345E19.2, RP11-777B9.1, ACTG1P4, LYRM7, OPRPN, KRT18P55, CWF19L1, RP11-794C22.2, KBTBD4, RP11-179A10.2, APPL1, ANKRD62, ZSCAN16, RP3-486D24.1, HBP1, SLC5A10,
RP11-383G6.4, RP2, RP3-406C18.2, TMEM50B, CHRM1, TCERG1L, ZNF429, ZNF702P, SLC25A33, PIGP, OR1AB1P, RP11-294C11.2, TRBV5-6, GSTT4, IGHV1OR16-2, IGKV1D-42, AP001331.1, IQCF3, RP4-701O16.5, RP11-430C1.2, PCNP, SMIM2, ZNF93, OR7A3P, IL12B,
RP11-3K24.1, FDPSP4, TAC1, IFT38, NME7, VN2R3P, VPS50, TBX10, SLC44A3, GOLGA6L22, GRK6P1, ZNF766, HNRNPA1P28, IGHVII-30-1, CYB5R5, MINAR2, SEPTIN12, ZNF470, TAS2R20, MGST3, CHRM5, TBX19, UTS2B, MGAT4EP, RPA4
